PPP1R21 (Homo sapiens): relations recorded in curated interaction databases

PPP1R21 interacts with ACY1 (BioGRID) [PMID 33961781]; ALDH18A1 (BioGRID) [PMID 33961781]; APBB1 (IntAct) [PMID 24284412]; ATG9A (BioGRID) [PMID 34369648]; ATN1 (IntAct) [PMID 32814053]; ATXN1 (IntAct) [PMID 32814053]; BAG6 (IntAct) [PMID 32814053]; BCAR1 (BioGRID) [PMID 33001583]; BIRC6 (BioGRID) [PMID 33961781]; BTBD9 (IntAct/BioGRID) [PMID 28514442, 33961781]; CASP6 (IntAct) [PMID 32814053]; CCK (IntAct) [PMID 32814053]; CEP162 (IntAct/BioGRID) [PMID 26496610]; CEP170 (IntAct/BioGRID) [PMID 26638075]; CFTR (IntAct) [PMID 35156780]; CRYAA (IntAct) [PMID 32814053]; CRYZL1 (IntAct/BioGRID) [PMID 26186194, 26496610]; CUL2 (IntAct/BioGRID) [PMID 21145461]; CUL4A (BioGRID) [PMID 32235678]; CYCS (IntAct) [PMID 32814053]; DISC1 (IntAct) [PMID 31413325]; DNALI1 (IntAct) [PMID 32814053]; DNPEP (BioGRID) [PMID 33961781]; ERC1 (IntAct/BioGRID) [PMID 26496610]; F13A1 (IntAct) [PMID 32814053].
PPP1R21 interacts with FBXL14 (IntAct/BioGRID) [PMID 28514442, 33961781]; FBXO7 (BioGRID) [PMID 27503909]; FEN1 (IntAct/BioGRID) [PMID 26496610]; FERRY3 (IntAct/BioGRID) [PMID 26496610, 33961781]; FGFR3 (IntAct) [PMID 32814053]; GATD1 (IntAct/BioGRID) [PMID 26496610]; GFAP (IntAct) [PMID 32814053]; GRIN2C (IntAct) [PMID 32814053]; GSN (IntAct) [PMID 32814053]; HDLBP (BioGRID) [PMID 35831314]; HNRNPH1 (BioGRID) [PMID 26760575]; HTRA2 (IntAct) [PMID 32814053]; HTT (IntAct) [PMID 32814053]; IFITM1 (BioGRID) [PMID 34709727]; IFITM3 (BioGRID) [PMID 34709727]; IL6R (IntAct/BioGRID) [PMID 28514442, 33961781]; ILF3 (BioGRID) [PMID 35831314]; IMPACT (BioGRID) [PMID 33961781]; JPH3 (IntAct) [PMID 32814053]; KBTBD6 (IntAct/BioGRID) [PMID 28514442, 33961781]; KBTBD7 (IntAct/BioGRID) [PMID 28514442, 33961781]; KCTD10 (IntAct/BioGRID) [PMID 28514442, 33961781]; KLF11 (IntAct) [PMID 32814053]; KLHL24 (IntAct/BioGRID) [PMID 28514442, 33961781]; KLHL26 (IntAct/BioGRID) [PMID 28514442, 33961781].
PPP1R21 interacts with KLK6 (IntAct) [PMID 32814053]; KMT2D (IntAct/BioGRID) [PMID 26496610]; LAMP2 (IntAct) [PMID 32814053]; MAPK1 (BioGRID) [PMID 33961781]; MAPK3 (BioGRID) [PMID 33961781]; MAPT (IntAct) [PMID 35063084]; MAT1A (BioGRID) [PMID 33961781]; MRPL18 (IntAct/BioGRID) [PMID 26496610]; MTNR1B (IntAct/BioGRID) [PMID 26514267]; MYBPH (IntAct/BioGRID) [PMID 26496610]; NDUFAF1 (IntAct/BioGRID) [PMID 26496610]; NDUFV2 (IntAct) [PMID 32814053]; NOS3 (IntAct) [PMID 32814053]; NUP214 (BioGRID) [PMID 35831314]; NUP58 (IntAct) [PMID 32814053]; PCDHB11 (BioGRID) [PMID 33961781]; PDIA3 (IntAct/BioGRID) [PMID 30021884]; PIBF1 (BioGRID) [PMID 26186194]; PMF1 (BioGRID) [PMID 33961781]; PPP1CA (IntAct/BioGRID) [PMID 19389623]; PPP2CA (BioGRID) [PMID 33961781]; PPP4R3A (BioGRID) [PMID 33961781]; PRDX1 (BioGRID) [PMID 33961781]; PRPF40A (IntAct) [PMID 32814053]; RAB5A (BioGRID) [PMID 34079125].
PPP1R21 interacts with RABEP2 (BioGRID) [PMID 33961781]; RAN (IntAct) [PMID 32814053]; RNF181 (BioGRID) [PMID 33961781]; SH2D2A (IntAct/BioGRID) [PMID 25814554]; SH3GL2 (IntAct/BioGRID) [PMID 21900206]; SH3GLB1 (IntAct) [PMID 32814053]; STX10 (BioGRID) [PMID 33961781]; TAF6 (IntAct/BioGRID) [PMID 26496610]; TARDBP (IntAct) [PMID 32814053]; TBCK (IntAct/BioGRID) [PMID 26496610]; TCP10L (IntAct/BioGRID) [PMID 28514442, 33961781]; TGOLN2 (IntAct/BioGRID) [PMID 29568061]; THBS2 (IntAct/BioGRID) [PMID 28514442, 33961781]; THUMPD3 (BioGRID) [PMID 35831314]; TOX4 (IntAct/BioGRID) [PMID 26496610]; TPP2 (BioGRID) [PMID 33961781]; TRIM67 (BioGRID) [PMID 36215168]; TXLNA (IntAct/BioGRID) [PMID 28514442]; TXNDC5 (BioGRID) [PMID 22939629]; UNC45A (BioGRID) [PMID 35831314]; WDTC1 (IntAct/BioGRID) [PMID 28514442, 33961781]; WHAMMP3 (BioGRID) [PMID 33961781]; ZC2HC1A (BioGRID) [PMID 35831314]; ZDHHC17 (IntAct/BioGRID) [PMID 24705354]; ZNF750 (BioGRID) [PMID 25228645].
PPP1R21 interacts with ZRANB1 (BioGRID) [PMID 35944360].
PPP1R21 is in a complex with CRYZL1 (IntAct) [PMID 14681455, 37267905, 37267906]; FERRY3 (IntAct) [PMID 14681455, 37267905, 37267906]; GATD1 (IntAct) [PMID 14681455, 37267905, 37267906]; TBCK (IntAct) [PMID 14681455, 37267905, 37267906].